microRNA set: phosphatidylserine metabolic process (GO:0006658)
Species: Homo sapiens
Database: miEAA, GO Annotations indirect mature

microRNAs (72):
- hsa-miR-106a-5p
- hsa-miR-106b-5p
- hsa-miR-136-5p
- hsa-miR-145-5p
- hsa-miR-147a
- hsa-miR-149-5p
- hsa-miR-150-5p
- hsa-miR-16-5p
- hsa-miR-17-5p
- hsa-miR-186-3p
- hsa-miR-203a-3p
- hsa-miR-20a-5p
- hsa-miR-20b-5p
- hsa-miR-2110
- hsa-miR-2113
- hsa-miR-223-5p
- hsa-miR-302a-3p
- hsa-miR-302b-3p
- hsa-miR-302c-3p
- hsa-miR-302d-3p
- hsa-miR-302e
- hsa-miR-3150a-3p
- hsa-miR-320e
- hsa-miR-329-3p
- hsa-miR-335-5p
- hsa-miR-362-3p
- hsa-miR-3646
- hsa-miR-372-3p
- hsa-miR-373-3p
- hsa-miR-3926
- hsa-miR-3941
- hsa-miR-4271
- hsa-miR-4484
- hsa-miR-450a-2-3p
- hsa-miR-4725-3p
- hsa-miR-4731-5p
- hsa-miR-4753-5p
- hsa-miR-5010-3p
- hsa-miR-5089-5p
- hsa-miR-512-3p
- hsa-miR-515-5p
- hsa-miR-519d-3p
- hsa-miR-519d-5p
- hsa-miR-519e-5p
- hsa-miR-520a-3p
- hsa-miR-520b-3p
- hsa-miR-520c-3p
- hsa-miR-520d-3p
- hsa-miR-520e-3p
- hsa-miR-526b-3p
- hsa-miR-548an
- hsa-miR-5571-5p
- hsa-miR-5589-5p
- hsa-miR-5695
- hsa-miR-574-5p
- hsa-miR-603
- hsa-miR-619-5p
- hsa-miR-624-3p
- hsa-miR-6506-5p
- hsa-miR-6763-5p
- hsa-miR-6768-3p
- hsa-miR-6780b-5p
- hsa-miR-6796-3p
- hsa-miR-6810-5p
- hsa-miR-6818-5p
- hsa-miR-6857-5p
- hsa-miR-6867-5p
- hsa-miR-8485
- hsa-miR-9-5p
- hsa-miR-92a-1-5p
- hsa-miR-92a-3p
- hsa-miR-93-5p
